# amygdala (part 3 of 4)

Organism: Mus musculus
Source: Alliance of Genome Resources curated wild-type expression
Aspect: anatomical structure

Genes expressed here, continued:
- Insr: (TS25, RT-PCR) PMID:32173454
- Intu (inturned planar cell polarity protein): (TS28, RNA in situ) PMID:16602821
- Ip6k2: (TS22, RNA in situ) PMID:14681479
- Ipo8: (TS28, RNA in situ) PMID:16602821
- Irak4: (TS28, RNA in situ) PMID:16602821
- Irx3: (TS28, RNA in situ) PMID:16602821
- Isl1: (TS22, RNA in situ) PMID:14681479
- Islr2: (TS22, RNA in situ) PMID:14681479
- Itga3 (integrin alpha 3): (TS28, RNA in situ) PMID:16602821; (TS22, RNA in situ) PMID:14681479
- Itga4 (integrin alpha 4): (TS23, RNA in situ) PMID:21267068; (TS22, RNA in situ) PMID:14681479
- Itgb1 (integrin beta 1 (fibronectin receptor beta)): (TS28, RNA in situ) PMID:16602821
- Itm2b: (TS28, RNA in situ) PMID:16602821
- Itm2c: (TS28, RNA in situ) PMID:16602821
- Itsn1: (TS22, RNA in situ) PMID:14681479
- Itsn2: (TS28, RNA in situ) PMID:16602821
- Jag1: (TS28, RNA in situ) PMID:16602821
- Jag2: (TS28, RNA in situ) PMID:16602821
- Jam2: (TS22, RNA in situ) PMID:14681479
- Jarid2: (TS22, RNA in situ) PMID:14681479
- Jmjd6 (jumonji domain containing 6): (TS28, RNA in situ) PMID:16602821
- Jph3: (TS28, RNA in situ) PMID:14559359
- Jph4: (TS28, RNA in situ) PMID:14559359; (TS28, RNA in situ) PMID:16602821
- Jun: (TS22, RNA in situ) PMID:14681479
- Kcnab2: (TS28, RNA in situ) PMID:16602821
- Kcnab3 (potassium voltage-gated channel, shaker-related subfamily, beta member 3): (TS28, RNA in situ) PMID:16602821
- Kcnh5: (TS28, knock-in reporter); (TS28, RNA in situ) PMID:16602821
- Kcnip2 (Kv channel-interacting protein 2): (TS28, RNA in situ) PMID:16112838
- Kcnip3: (TS28, RNA in situ) PMID:16112838
- Kcnip4: (TS28, RNA in situ) PMID:16602821; (TS28, RNA in situ) PMID:16112838
- Kcnj14: (TS23, RNA in situ) PMID:21267068
- Kcnj6: (TS22, RNA in situ) PMID:17953485; (TS22, RNA in situ) PMID:14681479
- Kcnj9: (TS28, RNA in situ) PMID:16602821
- Kcnq2: (TS28, RNA in situ) PMID:9666519
- Kctd13 (potassium channel tetramerisation domain containing 13): (TS28, RNA in situ) PMID:16602821
- Kctd18: (TS28, RNA in situ) PMID:16602821
- Kdm1b: (TS22, RNA in situ) PMID:14681479
- Kera: (TS28, RNA in situ) PMID:16602821
- Khk: (TS28, RNA in situ) PMID:16602821
- Kif11: (TS22, RNA in situ) PMID:14681479
- Kif15: (TS22, RNA in situ) PMID:14681479
- Kif17: (TS28, RNA in situ) PMID:16602821
- Kif18a: (TS28, RNA in situ) PMID:16602821
- Kif1b: (TS28, RNA in situ) PMID:16602821
- Kif4: (TS22, RNA in situ) PMID:14681479
- Kif5a: (TS22, RNA in situ) PMID:14681479; (TS28, RNA in situ) PMID:16602821
- Kif5b: (TS22, RNA in situ) PMID:14681479
- Kifc1: (TS22, RNA in situ) PMID:14681479
- Kifc2: (TS22, RNA in situ) PMID:14681479
- Kifc5b: (TS22, RNA in situ) PMID:14681479
- Kirrel3: (TS25, RNA in situ) PMID:15908127; (TS28, RNA in situ) PMID:15908127
- Kitl: (TS22, RNA in situ) PMID:14681479
- Kiz: (TS28, RNA in situ) PMID:16602821
- Klc1: (TS28, RNA in situ) PMID:16602821
- Klf10: (TS28, RNA in situ) PMID:16602821
- Klf13: (TS22, RNA in situ) PMID:14681479
- Klk1b4: (TS28, RNA in situ) PMID:16602821
- Klk8: (TS28, RNA in situ) PMID:16602821
- Kmt2d: (TS22, RNA in situ) PMID:14681479
- Kpna2: (TS22, RNA in situ) PMID:14681479
- Kpna4: (TS22, RNA in situ) PMID:14681479
- Krit1: (TS28, RNA in situ) PMID:16602821
- Krt18: (TS28, RNA in situ) PMID:16602821
- Krt19: (TS28, RNA in situ) PMID:16602821
- Krtap3-3: (TS28, RNA in situ) PMID:16602821
- Kyat1: (TS22, RNA in situ) PMID:14681479
- L1cam (L1 cell adhesion molecule): (TS22, RNA in situ) PMID:14681479
- Lalba: (TS22, RNA in situ) PMID:14681479
- Lamb3: (TS28, RNA in situ) PMID:16602821
- Lamc1: (TS28, RNA in situ) PMID:16602821; (TS22, RNA in situ) PMID:14681479
- Lamc3: (TS28, RNA in situ) PMID:16602821
- Lamp2: (TS28, RNA in situ) PMID:16602821
- Lancl1: (TS22, RNA in situ) PMID:14681479
- Lap3: (TS22, RNA in situ) PMID:14681479
- Lats2: (TS28, knock-in reporter)
- Lcat: (TS22, RNA in situ) PMID:14681479
- Ldb1: (TS28, RNA in situ) PMID:16602821
- Ldb2: (TS23, RNA in situ) PMID:15295034
- Ldha: (TS22, RNA in situ) PMID:14681479
- Leng8: (TS28, RNA in situ) PMID:16602821
- Lepr: (TS25, RT-PCR) PMID:32173454; (TS28, RNA in situ) PMID:16602821
- Lgr4: (TS28, RNA in situ) PMID:37651925
- Lgr6: (TS28, RNA in situ) PMID:37651925
- Lhx1: (TS28, RNA in situ) PMID:16602821
- Lhx2: (TS22, RNA in situ) PMID:17953485; (TS22, RNA in situ) PMID:14681479; 2 more
- Lhx3: (TS22, RNA in situ) PMID:14681479; (TS28, RNA in situ) PMID:16602821
- Lhx5: (TS22, RNA in situ) PMID:14681479; (TS22, RNA in situ) PMID:17953485; 1 more
- Lhx6: (TS28, RNA in situ) PMID:16602821; (TS25, RNA in situ) PMID:15295034; 1 more
- Lhx8: (TS25, RNA in situ) PMID:15295034
- Lhx9: (TS28, RNA in situ) PMID:16602821; (TS22, RNA in situ) PMID:14681479; 4 more
- Lig1: (TS22, RNA in situ) PMID:14681479
- Limch1 (LIM and calponin homology domains 1): (TS28, RNA in situ) PMID:16602821
- Limd2: (TS28, RNA in situ) PMID:16602821
- Lims1: (TS28, RNA in situ) PMID:16602821
- Lingo1: (TS28, RNA in situ) PMID:16602821
- Lmbr1l: (TS28, knock-in reporter)
- Lmo1: (TS22, RNA in situ) PMID:14681479; (TS25, RNA in situ) PMID:15295034
- Lmo2: (TS25, RNA in situ) PMID:15295034; (TS22, RNA in situ) PMID:14681479
- Lmo3: (TS26, RNA in situ) PMID:24723342; (TS23, RNA in situ) PMID:15295034; 1 more
- Lmo4: (TS25, RNA in situ) PMID:15295034; (TS25, RNA in situ) PMID:10512198; 1 more
- Lpar1: (TS28, RNA in situ) PMID:16602821
- Lpar2: (TS28, RNA in situ) PMID:16602821
- Lpar3: (TS28, RNA in situ) PMID:16602821
- Lpl: (TS22, RNA in situ) PMID:14681479
- Lrfn2: (TS28, RNA in situ) PMID:16602821
- Lrfn5: (TS28, RNA in situ) PMID:16602821
- Lrig1: (TS22, RNA in situ) PMID:14681479
- Lrig2: (TS28, RNA in situ) PMID:16602821
- Lrig3 (leucine-rich repeats and immunoglobulin-like domains 3): (TS28, RNA in situ) PMID:16602821
- Lrp10: (TS28, RNA in situ) PMID:16602821
- Lrp12: (TS28, RNA in situ) PMID:16602821
- Lrp5: (TS22, RNA in situ) PMID:14681479
- Lrpap1: (TS28, RNA in situ) PMID:16602821
- Lrrc3 (leucine rich repeat containing 3): (TS22, RNA in situ) PMID:14681479
- Lrrc4: (TS28, RNA in situ) PMID:16602821
- Lrrc47 (leucine rich repeat containing 47): (TS28, RNA in situ) PMID:16602821
- Lrrn3: (TS28, RNA in situ) PMID:16602821
- Lrrtm1 (leucine rich repeat transmembrane neuronal 1): (TS28, RNA in situ) PMID:16602821
- Lrrtm3: (TS28, RNA in situ) PMID:17098871
- Lsamp (limbic system-associated membrane protein): (TS22, RNA in situ) PMID:14681479; (TS28, RNA in situ) PMID:9221918
- Lss: (TS22, RNA in situ) PMID:14681479
- Ltk: (TS23, RNA in situ) PMID:37291945
- Luc7l3: (TS28, RNA in situ) PMID:16602821
- Ly6h: (TS28, RNA in situ) PMID:16602821
- Ly6k (lymphocyte antigen 6 family member K): (TS28, RNA in situ) PMID:16602821
- Lynx1: (TS28, RNA in situ) PMID:16602821
- Lypd6: (TS28, RNA in situ) PMID:16602821
- Lzts3: (TS28, RNA in situ) PMID:16602821
- Macf1: (TS28, RNA in situ) PMID:16602821
- Macroh2a1: (TS28, RNA in situ) PMID:16602821; (TS22, RNA in situ) PMID:14681479
- Mageh1 (MAGE family member H1): (TS22, RNA in situ) PMID:14681479
- Malat1: (TS28, RNA in situ) PMID:16602821
- Man1a2: (TS22, RNA in situ) PMID:14681479; (TS28, RNA in situ) PMID:16602821
- Man2b1: (TS22, RNA in situ) PMID:14681479
- Manf: (TS28, RNA in situ) PMID:16602821
- Maoa: (TS28, RNA in situ) PMID:16602821; (TS22, RNA in situ) PMID:14681479
- Maob: (TS28, RNA in situ) PMID:16602821
- Map1b: (TS28, RNA in situ) PMID:16602821
- Map2 (microtubule-associated protein 2): (TS28, RNA in situ) PMID:16602821
- Map2k2 (mitogen-activated protein kinase kinase 2): (TS22, RNA in situ) PMID:14681479
- Map2k4: (TS28, RNA in situ) PMID:10095085; (TS22, RNA in situ) PMID:14681479
- Map2k6: (TS22, RNA in situ) PMID:14681479
- Map3k12: (TS22, RNA in situ) PMID:14681479
- Map3k14: (TS22, RNA in situ) PMID:14681479
- Map3k2: (TS22, RNA in situ) PMID:14681479; (TS28, RNA in situ) PMID:16602821
- Map3k5: (TS22, RNA in situ) PMID:14681479; (TS28, RNA in situ) PMID:16602821
- Map4k3: (TS22, RNA in situ) PMID:14681479
- Mapk1: (TS22, RNA in situ) PMID:14681479
- Mapk10: (TS28, RNA in situ) PMID:16602821
- Mapk3: (TS22, RNA in situ) PMID:14681479
- Mapk6: (TS22, RNA in situ) PMID:14681479
- Mapk8ip2: (TS22, RNA in situ) PMID:14681479
- Mapkapk2: (TS28, knock-in reporter)
- Mapkbp1: (TS28, RNA in situ) PMID:16602821
- Marchf1: (TS23, RNA in situ) PMID:21267068
- Marcksl1: (TS28, RNA in situ) PMID:16602821; (TS22, RNA in situ) PMID:14681479
- Mars1: (TS22, RNA in situ) PMID:14681479
- Mast2 (microtubule associated serine/threonine kinase 2): (TS28, RNA in situ) PMID:16602821
- Maz (MYC-associated zinc finger protein (purine-binding transcription factor)): (TS22, RNA in situ) PMID:14681479
- Mbd1: (TS28, RNA in situ) PMID:16602821
- Mbd2 (methyl-CpG binding domain protein 2): (TS28, RNA in situ) PMID:16602821
- Mbd3: (TS28, RNA in situ) PMID:16602821
- Mbd4: (TS28, RNA in situ) PMID:16602821
- Mboat2: (TS22, RNA in situ) PMID:14681479
- Mboat7 (membrane bound O-acyltransferase domain containing 7): (TS22, RNA in situ) PMID:14681479
- Mbp: (TS28, RNA in situ) PMID:16602821
- Mc3r: (TS28, RNA in situ) PMID:16602821
- Mccc1: (TS22, RNA in situ) PMID:14681479
- Mcfd2: (TS28, RNA in situ) PMID:16602821
- Mcm5 (minichromosome maintenance complex component 5): (TS22, RNA in situ) PMID:14681479
- Mcm7: (TS22, RNA in situ) PMID:14681479
- Mdh1: (TS22, RNA in situ) PMID:14681479
- Mdh2: (TS22, RNA in situ) PMID:14681479
- Mdk: (TS28, RNA in situ) PMID:16602821
- Mecom: (TS22, RNA in situ) PMID:14681479
- Mecp2: (TS28, RNA in situ) PMID:15917271; (TS28, RNA in situ) PMID:15780747; 2 more
- Med1: (TS28, RNA in situ) PMID:12270043; (TS28, RNA in situ) PMID:16602821
- Med14: (TS22, RNA in situ) PMID:14681479
- Med26: (TS28, RNA in situ) PMID:16602821
- Medag: (TS28, RNA in situ) PMID:16602821
- Mef2a: (TS28, immunohistochemistry) PMID:9013788
- Mef2c: (TS23, immunohistochemistry) PMID:9188042; (TS26, immunohistochemistry) PMID:24723342; 4 more
- Meg3: (TS27, RNA in situ) PMID:16356785
- Meis1: (TS28, RNA in situ) PMID:16602821
- Meis2: (TS22, RNA in situ) PMID:9337138
- Melk: (TS22, RNA in situ) PMID:14681479
- Memo1: (TS22, RNA in situ) PMID:14681479
- Mertk: (TS28, RNA in situ) PMID:16602821
- Met: (TS28, RNA in situ) PMID:16602821; (TS27, immunohistochemistry) PMID:25199687
- Metrnl: (TS28, RNA in situ) PMID:16602821
- Mettl2: (TS28, RNA in situ) PMID:16602821
- Mettl22: (TS28, RNA in situ) PMID:16602821
- Mfap2: (TS28, RNA in situ) PMID:16602821
- Mif: (TS22, RNA in situ) PMID:14681479; (TS28, RNA in situ) PMID:16602821
- Mir9-2hg: (TS22, RNA in situ) PMID:14681479
- Mki67: (TS22, RNA in situ) PMID:14681479
- Mlst8: (TS28, RNA in situ) PMID:16602821
- Mm2pr: (TS28, RNA in situ) PMID:16602821
- Mmp15: (TS22, RNA in situ) PMID:14681479
- Mmp16: (TS28, knock-in reporter)
- Mmp17: (TS28, knock-in reporter)
- Mndal: (TS28, RNA in situ) PMID:16602821
- Mobp: (TS28, RNA in situ) PMID:16602821
- Mpc1: (TS28, RNA in situ) PMID:16602821
- Mpdz: (TS28, RNA in situ) PMID:16602821
- Mrpl15: (TS28, RNA in situ) PMID:16602821
- Mrpl49: (TS28, RNA in situ) PMID:16602821
- Mrpl58: (TS28, RNA in situ) PMID:16602821
- Mrps16: (TS28, RNA in situ) PMID:16602821
- Mrps22: (TS28, RNA in situ) PMID:16602821
- Ms4a1: (TS28, RNA in situ) PMID:16602821
- Msi2: (TS28, RNA in situ) PMID:16602821
- Msmo1: (TS28, RNA in situ) PMID:16602821
- Msto1: (TS22, RNA in situ) PMID:14681479
- Msx1: (TS28, RNA in situ) PMID:16602821
- mt-Nd5: (TS28, RNA in situ) PMID:16602821
- Mtcl3 (MTCL family member 3): (TS22, RNA in situ) PMID:14681479
- Mthfr: (TS28, RNA in situ) PMID:16602821
- Mtmr1: (TS22, RNA in situ) PMID:14681479; (TS28, knock-in reporter)
- Mtmr2: (TS28, knock-in reporter)
- Mtmr6 (myotubularin related protein 6): (TS22, RNA in situ) PMID:14681479
- Mtmr7: (TS28, RNA in situ) PMID:16602821; (TS22, RNA in situ) PMID:14681479
- Mtor: (TS28, RNA in situ) PMID:16602821
- Mtpn (myotrophin): (TS22, RNA in situ) PMID:14681479
- Mtus2: (TS23, RNA in situ) PMID:21267068
- Mupc: (TS22, RNA in situ) PMID:14681479
- Mvk (mevalonate kinase): (TS22, RNA in situ) PMID:14681479
- Myb: (TS22, RNA in situ) PMID:14681479; (TS28, RNA in situ) PMID:16602821
- Mybbp1a: (TS22, RNA in situ) PMID:14681479
- Myc (Myc proto-oncogene, bHLH transcription factor): (TS28, RNA in situ) PMID:16602821
- Mycn: (TS28, RNA in situ) PMID:16602821
- Myg1: (TS28, RT-PCR) PMID:19014353
- Mylip: (TS22, RNA in situ) PMID:14681479
- Mylk: (TS28, RNA in situ) PMID:16602821
- Myo10: (TS28, RNA in situ) PMID:16602821
- Myo1b: (TS28, RNA in situ) PMID:16602821
- Myo5a: (TS28, RNA in situ) PMID:16602821
- Myo7a: (TS28, RNA in situ) PMID:16602821
- Myt1l: (TS28, RNA in situ) PMID:16602821
- Naa20: (TS26, immunohistochemistry) PMID:22101279
- Naa25: (TS26, immunohistochemistry) PMID:22101279
- Nae1: (TS28, RNA in situ) PMID:16602821
- Naip5: (TS28, RNA in situ) PMID:16602821
- Nanos1: (TS28, RNA in situ) PMID:16602821
- Napa: (TS28, RNA in situ) PMID:16602821
- Nars1 (asparaginyl-tRNA synthetase 1): (TS22, RNA in situ) PMID:14681479
- Naxe: (TS28, RNA in situ) PMID:16602821
- Nbr1: (TS28, RNA in situ) PMID:16602821
- Ncam1: (TS28, RNA in situ) PMID:16602821
- Ncam2: (TS22, RNA in situ) PMID:14681479
- Ncan: (TS23, RNA in situ) PMID:21353194
- Ncf1: (TS22, RNA in situ) PMID:14681479
- Nck2: (TS28, RNA in situ) PMID:16602821
- Nckap1: (TS28, RNA in situ) PMID:16602821
- Nckap5l: (TS28, RNA in situ) PMID:16602821
- Nckipsd: (TS28, RNA in situ) PMID:16602821
- Ncoa2: (TS28, RNA in situ) PMID:16602821
- Ncoa6: (TS22, RNA in situ) PMID:14681479; (TS28, RNA in situ) PMID:16602821
- Ncor1: (TS22, RNA in situ) PMID:14681479; (TS28, RNA in situ) PMID:16602821
- Ndfip2 (Nedd4 family interacting protein 2): (TS28, RNA in situ) PMID:16602821
- Ndn: (TS22, RNA in situ) PMID:14681479
- Ndp: (TS23, knock-in reporter) PMID:21055480
- Ndrg2: (TS22, RNA in situ) PMID:14681479
- Ndrg4 (N-myc downstream regulated gene 4): (TS28, RNA in situ) PMID:16602821
- Ndst3: (TS28, RNA in situ) PMID:16602821
- Ndufa13: (TS22, RNA in situ) PMID:14681479; (TS28, RNA in situ) PMID:16602821
- Ndufb11: (TS28, RNA in situ) PMID:16602821
- Ndufs1: (TS22, RNA in situ) PMID:14681479
- Ndufs2: (TS22, RNA in situ) PMID:14681479
- Nectin3: (TS28, RNA in situ) PMID:16602821
- Nedd4l: (TS28, RNA in situ) PMID:16602821
- Nedd8: (TS28, RNA in situ) PMID:16602821
- Nefl: (TS23, RNA in situ) PMID:21267068
- Negr1: (TS22, RNA in situ) PMID:14681479
- Nek6: (TS28, RNA in situ) PMID:11744387; (TS22, RNA in situ) PMID:14681479
- Nek7: (TS22, RNA in situ) PMID:14681479
- Neo1: (TS22, RNA in situ) PMID:14681479
- Nes: (TS28, RNA in situ) PMID:16602821
- Neto2 (neuropilin (NRP) and tolloid (TLL)-like 2): (TS28, RNA in situ) PMID:16602821
- Neurod1: (TS22, RNA in situ) PMID:14681479; (TS22, RNA in situ) PMID:17953485
- Neurod4: (TS28, RNA in situ) PMID:16602821; (TS22, RNA in situ) PMID:17953485
- Neurod6: (TS22, RNA in situ) PMID:17953485; (TS22, RNA in situ) PMID:14681479; 1 more
- Neurog1: (TS22, RNA in situ) PMID:17953485
- Neurog2: (TS22, RNA in situ) PMID:14681479; (TS22, RNA in situ) PMID:17953485; 1 more
- Nf2: (TS22, RNA in situ) PMID:14681479
- Nfia: (TS22, RNA in situ) PMID:14681479
- Nfil3: (TS28, RNA in situ) PMID:16602821
- Nfix: (TS22, RNA in situ) PMID:14681479
- Nfrkb: (TS22, RNA in situ) PMID:14681479
- Nfs1: (TS28, RNA in situ) PMID:16602821
- Ngb: (TS28, RNA in situ) PMID:16899760
- Ngfr (nerve growth factor receptor (TNFR superfamily, member 16)): (TS22, RNA in situ) PMID:14681479; (TS28, RNA in situ) PMID:16602821
- Nhlrc2: (TS28, RNA in situ) PMID:16602821
- Nhs: (TS28, knock-in reporter) PMID:14564667; (TS27, knock-in reporter) PMID:14564667
- Nisch: (TS28, RNA in situ) PMID:16602821
- Nkain3: (TS28, RNA in situ) PMID:16602821
- Nkain4: (TS28, RNA in situ) PMID:16602821
- Nkd1: (TS28, RNA in situ) PMID:16602821
- Nkd2: (TS28, RNA in situ) PMID:16602821
- Nkx1-2: (TS28, RNA in situ) PMID:10681422
- Nkx2-1: (TS28, RNA in situ) PMID:16602821; (TS22, RNA in situ) PMID:14681479; 1 more
- Nkx2-4: (TS22, RNA in situ) PMID:14681479
- Nkx3-2: (TS22, RNA in situ) PMID:14681479; (TS28, RNA in situ) PMID:16602821
- Nlgn3: (TS28, RNA in situ) PMID:16602821
- Nlrp3: (TS28, RNA in situ) PMID:16602821
- Nme1: (TS22, RNA in situ) PMID:14681479
- Nme7: (TS22, RNA in situ) PMID:14681479
- Nmnat2: (TS22, RNA in situ) PMID:14681479
- Nnat: (TS28, immunohistochemistry) PMID:30814928; (TS28, RNA in situ) PMID:16602821
- Noct (nocturnin): (TS28, RNA in situ) PMID:16602821
- Nomo1 (nodal modulator 1): (TS28, RNA in situ) PMID:16602821
- Nos1: (TS22, RNA in situ) PMID:14681479; (TS23, immunohistochemistry) PMID:22262671; 5 more
- Nos3: (TS22, RNA in situ) PMID:14681479
- Notch2: (TS28, RNA in situ) PMID:16602821
- Notch3: (TS22, RNA in situ) PMID:14681479; (TS28, RNA in situ) PMID:16602821
- Notch4: (TS28, RNA in situ) PMID:16602821
- Nova1: (TS28, RT-PCR) PMID:22258141; (TS28, RNA in situ) PMID:16602821
- Nova2: (TS28, RNA in situ) PMID:16602821
- Npas1: (TS28, RNA in situ) PMID:9012850
- Npepps: (TS22, RNA in situ) PMID:14681479
- Npr2: (TS22, RNA in situ) PMID:14681479
- Npr3: (TS28, RNA in situ) PMID:16602821
- Nptx1: (TS28, RNA in situ) PMID:16602821
- Npy2r: (TS28, RNA in situ) PMID:16602821; (TS28, RNA in situ) PMID:9722158
- Npy5r: (TS28, RNA in situ) PMID:16602821
- Nr2e1: (TS22, RNA in situ) PMID:14681479; (TS22, RNA in situ) PMID:17953485
- Nr2f2: (TS26, RNA in situ) PMID:24723342; (TS24, immunohistochemistry) PMID:22791192; 2 more
- Nr2f6: (TS22, RNA in situ) PMID:14681479; (TS28, RNA in situ) PMID:16602821
- Nr3c1 (nuclear receptor subfamily 3, group C, member 1): (TS28, RNA in situ) PMID:16602821
- Nr4a2: (TS28, RNA in situ) PMID:16602821; (TS22, RNA in situ) PMID:14681479
- Nras: (TS28, RNA in situ) PMID:16602821
- Nrcam: (TS25, RNA in situ) PMID:30766872; (TS28, immunohistochemistry) PMID:30766872; 2 more
- Nrep: (TS28, RNA in situ) PMID:16602821
- Nrip1 (nuclear receptor interacting protein 1): (TS22, RNA in situ) PMID:14681479; (TS28, RNA in situ) PMID:16602821
- Nrp1 (neuropilin 1): (TS28, RNA in situ) PMID:16602821; (TS24, immunohistochemistry) PMID:8748368
- Nrp2: (TS28, RNA in situ) PMID:16602821; (TS27, RNA in situ) PMID:9331348
- Nrsn2: (TS28, immunohistochemistry) PMID:16527258
- Nrtn: (TS28, RNA in situ) PMID:16602821
- Nsdhl: (TS22, RNA in situ) PMID:14681479
- Nsf: (TS28, RNA in situ) PMID:16602821; (TS22, RNA in situ) PMID:14681479
- Nsfl1c: (TS28, RNA in situ) PMID:16602821
- Nsg1: (TS28, RNA in situ) PMID:16602821
- Nsmf: (TS28, RNA in situ) PMID:16602821
- Nt5c2: (TS22, RNA in situ) PMID:14681479
- Nt5c3: (TS22, RNA in situ) PMID:14681479
- Ntan1: (TS22, RNA in situ) PMID:14681479
- Ntm: (TS28, RNA in situ) PMID:16602821; (TS22, RNA in situ) PMID:14681479
- Ntn1: (TS28, RNA in situ) PMID:16602821
- Ntn4: (TS28, RNA in situ) PMID:16602821
- Ntrk1: (TS28, RNA in situ) PMID:16602821
- Ntrk2: (TS28, RNA in situ) PMID:16602821
- Ntrk3: (TS28, RNA in situ) PMID:16602821; (TS22, RNA in situ) PMID:14681479
- Nts: (TS28, RNA in situ) PMID:16602821
- Ntsr1 (neurotensin receptor 1): (TS28, RNA in situ) PMID:16602821
- Nudc: (TS22, RNA in situ) PMID:14681479
- Nudt21: (TS28, RNA in situ) PMID:16602821; (TS22, RNA in situ) PMID:14681479
- Nudt9: (TS28, RNA in situ) PMID:16602821
- Numb: (TS28, RNA in situ) PMID:16602821
- Numbl: (TS28, RNA in situ) PMID:16602821
- Nup50: (TS28, RNA in situ) PMID:16602821
- Nwd1: (TS28, immunohistochemistry) PMID:30004576
- Oasl2: (TS28, RNA in situ) PMID:16602821
- Ocln: (TS22, RNA in situ) PMID:14681479
- Odc1: (TS22, RNA in situ) PMID:14681479; (TS28, RNA in situ) PMID:16602821
- Ogdh (oxoglutarate (alpha-ketoglutarate) dehydrogenase (lipoamide)): (TS22, RNA in situ) PMID:14681479
- Ogt: (TS22, RNA in situ) PMID:14681479
- Olfm1: (TS28, RNA in situ) PMID:16602821
- Olig1: (TS28, RNA in situ) PMID:16602821
- Olig2: (TS26, immunohistochemistry) PMID:21491541
- Omg: (TS27, immunohistochemistry) PMID:19892785
- Omp: (TS28, RNA in situ) PMID:16602821
- Onecut3: (TS22, RNA in situ) PMID:14681479
- Oosp2: (TS28, RNA in situ) PMID:16602821
- Ophn1: (TS28, RNA in situ) PMID:16602821
- Or1e21: (TS28, RNA in situ) PMID:16602821
- Or2y7: (TS28, RNA in situ) PMID:16602821
- Or8b39: (TS28, RNA in situ) PMID:16602821
- Os9: (TS22, RNA in situ) PMID:14681479
- Osbpl1a: (TS28, RNA in situ) PMID:16602821
- Otp: (TS22, RNA in situ) PMID:14681479
- Otx1: (TS22, RNA in situ) PMID:14681479; (TS22, RNA in situ) PMID:17953485; 1 more
- Otx2: (TS28, RNA in situ) PMID:16602821
- Oxct2a: (TS23, RNA in situ) PMID:21267068
- Oxtr: (TS28, knock-in reporter) PMID:26338335; (TS26, knock-in reporter) PMID:26338335
- P2rx4: (TS28, RNA in situ) PMID:16602821
- P3h4 (prolyl 3-hydroxylase family member 4 (non-enzymatic)): (TS22, RNA in situ) PMID:14681479
- Pabir2: (TS28, RNA in situ) PMID:16602821
- Pabpn1: (TS28, RNA in situ) PMID:16602821
- Pacsin1 (protein kinase C and casein kinase substrate in neurons 1): (TS28, RNA in situ) PMID:16602821
- Pacsin3: (TS28, RNA in situ) PMID:16602821
- Pafah1b1: (TS28, RNA in situ) PMID:16602821; (TS22, RNA in situ) PMID:14681479
- Pafah1b3: (TS28, RNA in situ) PMID:16602821
- Pak1: (TS22, RNA in situ) PMID:14681479; (TS28, RNA in situ) PMID:16602821
- Pak6: (TS28, RNA in situ) PMID:16602821
- Pank4: (TS22, RNA in situ) PMID:14681479
- Paox: (TS28, RNA in situ) PMID:16602821
- Papola: (TS22, RNA in situ) PMID:14681479
- Park7: (TS28, RNA in situ) PMID:16602821
- Parp2: (TS28, RNA in situ) PMID:16602821
- Parp9: (TS28, RNA in situ) PMID:16602821
- Parvb: (TS22, RNA in situ) PMID:14681479
- Patz1: (TS22, RNA in situ) PMID:14681479
- Pax6: (TS28, RNA in situ) PMID:16602821; (TS22, RNA in situ) PMID:14681479; 3 more
- Paxbp1: (TS22, RNA in situ) PMID:14681479
- Pbk: (TS22, RNA in situ) PMID:14681479
- Pcbp3: (TS22, RNA in situ) PMID:14681479
- Pcca: (TS22, RNA in situ) PMID:14681479
- Pcdh1: (TS28, RNA in situ) PMID:18729229
- Pcdh11x: (TS27, RNA in situ) PMID:15905963
- Pcdh12: (TS28, RNA in situ) PMID:16602821
- Pcdh17 (protocadherin 17): (TS22, RNA in situ) PMID:14681479; (TS27, immunohistochemistry) PMID:25199687; 1 more
- Pcdh7: (TS27, RNA in situ) PMID:15905963
- Pcdh9: (TS27, RNA in situ) PMID:15905963; (TS22, RNA in situ) PMID:14681479
- Pcdha: (TS22, RNA in situ) PMID:14681479
- Pcdhg: (TS22, RNA in situ) PMID:14681479
- Pclo (piccolo (presynaptic cytomatrix protein)): (TS28, RNA in situ) PMID:16602821
- Pcp2: (TS28, RNA in situ) PMID:16602821
- Pcp4: (TS22, RNA in situ) PMID:14681479; (TS28, RNA in situ) PMID:16602821
- Pcsk1: (TS22, RNA in situ) PMID:14681479
- Pcsk1n: (TS22, RNA in situ) PMID:14681479
- Pcx: (TS22, RNA in situ) PMID:14681479
- Pcyt1a: (TS22, RNA in situ) PMID:14681479; (TS28, RNA in situ) PMID:16602821
- Pcyt1b: (TS22, RNA in situ) PMID:14681479; (TS28, RNA in situ) PMID:16602821
- Pde10a: (TS22, RNA in situ) PMID:14681479
- Pde1a: (TS22, RNA in situ) PMID:14681479
- Pde1b (phosphodiesterase 1B, Ca2+-calmodulin dependent): (TS22, RNA in situ) PMID:14681479; (TS22, RNA in situ) PMID:17953485; 1 more
- Pde1c: (TS28, RNA in situ) PMID:16602821
- Pde2a: (TS28, immunohistochemistry) PMID:19506089; (TS22, RNA in situ) PMID:14681479
- Pde4a (phosphodiesterase 4A, cAMP specific): (TS22, RNA in situ) PMID:14681479
- Pde4b: (TS22, RNA in situ) PMID:14681479
- Pde4d: (TS22, RNA in situ) PMID:14681479
- Pde4dip: (TS22, RNA in situ) PMID:14681479
- Pde5a: (TS22, RNA in situ) PMID:14681479
- Pde6d: (TS22, RNA in situ) PMID:14681479
- Pde7a: (TS22, RNA in situ) PMID:14681479
- Pde7b: (TS28, RNA in situ) PMID:16602821
- Pde8b (phosphodiesterase 8B): (TS22, RNA in situ) PMID:14681479
- Pde9a: (TS22, RNA in situ) PMID:14681479
- Pdgfa: (TS22, knock-in reporter) PMID:25166724; (TS28, RNA in situ) PMID:1986867
- Pdgfra: (TS22, RNA in situ) PMID:14681479
- Pdha2: (TS22, RNA in situ) PMID:14681479
- Pdk3: (TS22, RNA in situ) PMID:14681479
- Pdpk1: (TS28, RNA in situ) PMID:16602821
- Pdpn: (TS28, RNA in situ) PMID:16602821
- Pds5a: (TS22, RNA in situ) PMID:14681479
- Pds5b: (TS22, RNA in situ) PMID:14681479
- Pdxdc1: (TS28, RNA in situ) PMID:16602821
- Pdxk: (TS22, RNA in situ) PMID:14681479
- Pdxp: (TS22, RNA in situ) PMID:14681479
- Pdyn: (TS28, RNA in situ) PMID:16602821
- Pdzk1ip1: (TS28, RNA in situ) PMID:16602821
- Pea15b-ps: (TS23, RNA in situ) PMID:21267068
- Pecam1 (platelet/endothelial cell adhesion molecule 1): (TS28, RNA in situ) PMID:16602821
- Peg3: (TS27, RNA in situ) PMID:8563758
- Pemt (phosphatidylethanolamine N-methyltransferase): (TS28, RNA in situ) PMID:16602821
- Penk: (TS22, RNA in situ) PMID:14681479; (TS28, RNA in situ) PMID:16602821
- Per1: (TS28, RNA in situ) PMID:16602821
- Per2: (TS22, RNA in situ) PMID:14681479; (TS28, RNA in situ) PMID:16602821
- Pex14: (TS22, RNA in situ) PMID:14681479
- Pfkfb2: (TS22, RNA in situ) PMID:14681479
- Pfkfb4: (TS28, RNA in situ) PMID:16602821; (TS22, RNA in situ) PMID:14681479
- Pfkl: (TS22, RNA in situ) PMID:14681479
- Pfkm: (TS22, RNA in situ) PMID:14681479
- Pfkp: (TS22, RNA in situ) PMID:14681479
- Pgam1: (TS22, RNA in situ) PMID:14681479
- Pgm2l1 (phosphoglucomutase 2-like 1): (TS22, RNA in situ) PMID:14681479
- Pgrmc1: (TS22, RNA in situ) PMID:14681479
- Phactr2 (phosphatase and actin regulator 2): (TS28, RNA in situ) PMID:22766235
- Phactr4: (TS28, RNA in situ) PMID:16602821
- Phc1: (TS22, RNA in situ) PMID:14681479
- Phf2: (TS22, RNA in situ) PMID:14681479
- Phf24: (TS28, RNA in situ) PMID:16602821
- Phf3: (TS28, RNA in situ) PMID:16602821
- Phip: (TS28, RNA in situ) PMID:16602821
- Phpt1: (TS22, RNA in situ) PMID:14681479
- Phyh (phytanoyl-CoA hydroxylase): (TS22, RNA in situ) PMID:14681479
- Pign: (TS28, RNA in situ) PMID:16602821
- Pik3c2b: (TS22, RNA in situ) PMID:14681479
- Pik3r1: (TS28, RNA in situ) PMID:16602821
- Pikfyve: (TS28, RNA in situ) PMID:15018809
- Pink1: (TS22, RNA in situ) PMID:14681479
- Pip4k2a: (TS28, RNA in situ) PMID:15018809
- Pip4k2b: (TS28, RNA in situ) PMID:15018809
- Pip4k2c (phosphatidylinositol-5-phosphate 4-kinase, type II, gamma): (TS28, RNA in situ) PMID:15018809
- Pip5k1a: (TS22, RNA in situ) PMID:14681479; (TS28, RNA in situ) PMID:15018809
- Pip5k1b: (TS28, RNA in situ) PMID:15018809
- Pip5k1c: (TS22, RNA in situ) PMID:14681479; (TS28, RNA in situ) PMID:15018809
- Pisd (phosphatidylserine decarboxylase): (TS22, RNA in situ) PMID:14681479; (TS28, RNA in situ) PMID:16602821
- Pitpnc1: (TS28, RNA in situ) PMID:16602821
- Pitpnm1: (TS28, RNA in situ) PMID:16602821
- Pitpnm2: (TS28, RNA in situ) PMID:16602821
- Pkd1: (TS28, RNA in situ) PMID:16602821
- Pkd2: (TS28, RNA in situ) PMID:16602821
- Pkia (protein kinase inhibitor, alpha): (TS22, RNA in situ) PMID:14681479
- Pkm: (TS22, RNA in situ) PMID:14681479
- Pla2g12a: (TS22, RNA in situ) PMID:14681479
- Pla2g4c: (TS28, RNA in situ) PMID:16602821
- Pla2g7: (TS22, RNA in situ) PMID:14681479
- Pla2r1: (TS28, RNA in situ) PMID:16602821
- Plagl1: (TS26, RNA in situ) PMID:11578877; (TS28, RNA in situ) PMID:16602821; 4 more
- Plcb1: (TS22, RNA in situ) PMID:14681479
- Plcb3: (TS22, RNA in situ) PMID:14681479
- Plcb4: (TS22, RNA in situ) PMID:14681479
- Plcd3: (TS22, RNA in situ) PMID:14681479
- Plcl2: (TS22, RNA in situ) PMID:14681479
- Plcxd2: (TS28, RNA in situ) PMID:16602821
- Pld1: (TS22, RNA in situ) PMID:14681479
- Pld2: (TS22, RNA in situ) PMID:14681479
- Plekhb1: (TS28, RNA in situ) PMID:16602821
- Plk2: (TS22, RNA in situ) PMID:14681479
- Plk3: (TS28, RNA in situ) PMID:16602821
- Plod1: (TS22, RNA in situ) PMID:14681479
- Plp1: (TS27, RNA in situ) PMID:7869079; (TS22, RNA in situ) PMID:7869079; 2 more
- Plp2: (TS28, RNA in situ) PMID:16602821
- Plpp1: (TS22, RNA in situ) PMID:14681479
- Plppr2 (phospholipid phosphatase related 2): (TS23, RNA in situ) PMID:21267068
- Plxna1: (TS28, RNA in situ) PMID:16602821
- Plxna3: (TS28, RNA in situ) PMID:16602821; (TS22, RNA in situ) PMID:14681479
- Plxna4: (TS24, RNA in situ) PMID:12591607
- Plxnb1: (TS22, RNA in situ) PMID:14681479
- Plxnc1: (TS22, RNA in situ) PMID:14681479; (TS22, RNA in situ) PMID:17953485; 1 more
- Pmel: (TS22, RNA in situ) PMID:14681479
- Pnck (pregnancy upregulated non-ubiquitously expressed CaM kinase): (TS22, RNA in situ) PMID:14681479; (TS22, RNA in situ) PMID:17953485
- Pnkd: (TS28, RNA in situ) PMID:16602821
- Pnoc: (TS28, RNA in situ) PMID:16602821
- Pnpo: (TS22, RNA in situ) PMID:14681479
- Pnrc1: (TS22, RNA in situ) PMID:14681479
- Podxl: (TS28, RNA in situ) PMID:15661640; (TS22, RNA in situ) PMID:14681479; 1 more
- Pofut2: (TS22, RNA in situ) PMID:14681479
- Pofut3 (protein O-fucosyltransferase 3): (TS28, RNA in situ) PMID:16602821
- Pold1: (TS22, RNA in situ) PMID:14681479
- Pold3: (TS28, RNA in situ) PMID:16602821
- Polr2b: (TS22, RNA in situ) PMID:14681479
- Polr2l: (TS22, RNA in situ) PMID:14681479
- Por: (TS22, RNA in situ) PMID:14681479
- Pou3f1: (TS22, RNA in situ) PMID:14681479
- Pou3f3: (TS22, RNA in situ) PMID:14681479
- Pou3f4: (TS28, RNA in situ) PMID:16602821
- Pou5f1: (TS28, RNA in situ) PMID:16602821
- Pou6f1: (TS28, RNA in situ) PMID:16602821
- Ppargc1a: (TS23, RNA in situ) PMID:21267068
- Ppfia1: (TS28, RNA in situ) PMID:16602821
- Ppfia4 (protein tyrosine phosphatase, receptor type, f polypeptide (PTPRF), interacting protein (liprin), alpha 4): (TS28, RNA in situ) PMID:16602821
- Ppfibp1: (TS28, RNA in situ) PMID:16602821
- Ppih: (TS28, RNA in situ) PMID:16602821
- Ppm1e: (TS28, RNA in situ) PMID:16602821
- Ppm1f: (TS28, knock-in reporter)
- Ppm1g: (TS28, knock-in reporter)
- Ppm1n: (TS28, RNA in situ) PMID:16602821
- Ppp1cc: (TS28, RNA in situ) PMID:16602821
- Ppp1r11: (TS28, RNA in situ) PMID:16602821
- Ppp1r16b: (TS28, RNA in situ) PMID:16602821
- Ppp1r1b: (TS28, RNA in situ) PMID:16602821
- Ppp1r9b: (TS28, RNA in situ) PMID:16602821; (TS28, RNA in situ) PMID:14550532
- Ppp2ca: (TS22, RNA in situ) PMID:14681479
- Ppp2cb: (TS28, RNA in situ) PMID:16602821
- Ppp2r2d: (TS28, RNA in situ) PMID:16602821
- Ppp2r5c: (TS28, RNA in situ) PMID:16602821
- Ppp4r1: (TS28, RNA in situ) PMID:16602821
- Ppp4r3b (protein phosphatase 4 regulatory subunit 3B): (TS28, RNA in situ) PMID:16602821
- Ppp6c: (TS28, RNA in situ) PMID:16602821
- Ppp6r2: (TS28, RNA in situ) PMID:16602821
- Ppt1: (TS22, RNA in situ) PMID:14681479
- Prdx1: (TS22, RNA in situ) PMID:14681479
- Prkaca: (TS22, RNA in situ) PMID:14681479
- Prkacb: (TS22, RNA in situ) PMID:14681479
- Prkag2: (TS22, RNA in situ) PMID:14681479
- Prkar1b (protein kinase, cAMP dependent regulatory, type I beta): (TS28, RNA in situ) PMID:16602821; (TS22, RNA in situ) PMID:14681479
- Prkar2b: (TS28, RNA in situ) PMID:16602821

Identifier: EMAPA:32672
Parent terms: part of basal ganglia
Child terms with annotated genes: amygdalohippocampal area (11); amygdalopiriform transition area (6); anterior amygdaloid area (4); anterior cortical amygdaloid nucleus (5); basolateral amygdaloid nucleus (43); basomedial amygdaloid nucleus (19); central amygdaloid nucleus (28); cortical amygdaloid nucleus (25); intercalated amygdaloid nucleus (2); lateral amygdaloid nucleus (29); medial amygdaloid nucleus (45); posterior amygdaloid nucleus (1)
